# ZNF334 (zinc finger protein 334)

Organism: Homo sapiens
Source: ChEA3 tissue library, heart
Content: genes co-expressed with the factor in samples of this tissue

Co-expressed genes (300):
XRCC5, MSH6, SMC3, NONO, KDM1A, ZIK1, MSH2, CCDC14, LDAH, CRACD, RPL6, FANCI, NPM1, SFPQ, HNRNPR, EML4, CPSF6, EZH2, NEO1, HMGN1, CKAP5, CBX1, AADAT, CPSF3, ZNF286A,
SMARCAD1, CLCN5, KIF15, ZNF663P, DEPDC1B, CDCA7, POLA1, UNC5D, CCNJ, FBXO5, E2F5, ZNF391, MEX3C, MTF2, CASK, CCDC138, CDC7, CHEK1, PPAT, NUP205, MBTD1, ZNF195, RP5-862P8.2, PLK4, SUV39H2,
CCDC77, FANCD2, NDC1, DLGAP5, BRIP1, TOP2A, BRD8, NUP50, SCML2, KIAA0753, FUBP1, TOPBP1, DNA2, TIA1, TCF20, ZNF740, XRN2, LGR4, KDM6A, SPDL1, CTPS2, HELLS, TTLL4, SETDB1, PAICS,
BCL9, ARHGAP32, SPAG17, WDR19, DBF4, NFYA, ZSCAN12, FLVCR1, NINL, RBM12, IGF2BP2, ALDH7A1, TTC17, ZNF93, TCERG1, PNN, GMPS, BORA, CSE1L, HNRNPC, POLD3, MASTL, ARHGAP19, SNX5, BUB1B,
RBBP8, TTC3, SGPL1, RCN2, CSTF3, RBBP4, TMEM169, REST, CAPRIN1, STIL, MEX3A, ZDHHC23, NUP160, PHF6, CHD1L, PEG10, RFWD3, MCM6, JADE3, CHD8, DHX9, SOX11, STOX1, ARHGAP11A, IPO9,
SLC25A13, PASK, CCT2, SINHCAF, ELOVL6, CDC25C, FZD3, SLC35B4, DNMT3A, MCM10, MIS12, GPC6, ZMYM3, NCAPG, TTI1, PURG, RTKN2, TENM4, LMNB1, CPAP, MACROH2A2, KIF4A, GPC3, CTTNBP2, WDHD1,
STRBP, SCN11A, DTL, GDI2, SIN3A, ZFP62, MIS18BP1, ADAT2, HS2ST1, CDC23, ZBED4, SMARCC1, HAUS1, CGN, SNRNP200, KIF12, POGK, NLN, TDP1, ZNF207, SRSF6, INAVA, RALGPS2, TIMELESS, PAQR8,
GSTCD, BAZ1B, ZNF134, KIF23, ZNF681, USP51, C4orf46, KIF18A, TENM3, ACVR2B, DSG2, VIL1, NIPSNAP1, PTPN13, KIAA1958, ZC4H2, TP53BP1, ESPL1, RASSF10, GXYLT1, ZNF618, VCAN, CCDC34, FADS1, KHDRBS1,
TMPO, JAKMIP2, RPL5, ANAPC1, ZNF146, BNIP3P17, UNC5C, VANGL2, TTK, DDX52, FAT3, DLG5, SRSF7, UBTD2, GINS1, ZNF608, FARP1, CDC25A, BLMH, RFC3, HNRNPA1, SF3B1, PPM1H, HNRNPDL, ZBTB34,
ADGRV1, U2SURP, S100PBP, TUBB, ZNF214, HACD3, SPAG5, SIMC1, ARHGAP42, RFX3, LPIN2, WNT5A, SET, FREM1, CDC6, ROBO2, E2F3, CCNB2, SLC16A9, CBX5, CIP2A, RRP1B, CENPE, DDIAS, ZNF92,
HNRNPK, SALL1, WNK3, APEX1, CEP72, PRR14L, CTNND1, ZNF43, NASP, ADNP, PSIP1, PLPP6, POLE, PLEKHH1, ZNF627, IREB2, ACTL6A, CACHD1, CTD-2561J22.2, ZGRF1, ACACA, MAP3K9, TIGD2, ARL6IP1, NCAPH,
PRKDC, EXO1, TSPYL3, RPL15, ITGB3BP, ADAMTS20, P3H2, TMSB15A, HMGXB4, WDR27, HMGA2, GTF2IP4, ARID2, MINAR1, C5, EIF3E, AGPAT4, ZNF616, TCF12, ZNF473, ASH2L, ZNF730, GINS2, KDM5B, MED28
